GOBP_CELLULAR_RESPONSE_TO_ANTIBIOTIC
Homo sapiens, MSigDB 2026.2.Hs, GO biological process

cellular response to antibiotic

Exact source: GO:0071236

Members (5):
- CRIP1 (cysteine rich protein 1)
- MDM2 (MDM2 proto-oncogene)
- MEF2C (myocyte enhancer factor 2C)
- SLC9A1 (solute carrier family 9 member A1)
- TP53 (tumor protein p53)
